Organism: Homo sapiens
Source: Human Phenotype Ontology gene annotations
Further genes annotated only to more specific terms: 409

Genes with this phenotype in their diseases (153):
- ABCD1: Hirschsprung disease (ORPHA:388, very frequent)
- ACTG2 (actin gamma 2, smooth muscle): Megacystis-microcolon-intestinal hypoperistalsis syndrome (ORPHA:2241, very frequent)
- AIP: Prolactinoma (ORPHA:2965, frequent)
- AKT1 (AKT serine/threonine kinase 1): Meningioma (ORPHA:2495, frequent)
- AQP2: Arginine vasopressin resistance (ORPHA:223, frequent)
- ATM: Familial colorectal cancer Type X (ORPHA:440437, frequent)
- ATP7A: Hirschsprung disease (ORPHA:388, very frequent); Menkes disease (ORPHA:565, frequent)
- ATP9A: neurodevelopmental disorder with poor growth and behavioral abnormalities (OMIM:620242, 3/3)
- ATRX (ATRX chromatin remodeler): X-linked alpha-thalassemia-intellectual disability syndrome (ORPHA:847, occasional); Neuroendocrine tumor of stomach (ORPHA:100075, frequent)
- AVPR2: Arginine vasopressin resistance (ORPHA:223, frequent)
- BAP1: Meningioma (ORPHA:2495, frequent)
- BAZ1B: Williams syndrome (ORPHA:904, frequent)
- BCL10: MALT lymphoma (ORPHA:52417, very frequent)
- BIRC3: MALT lymphoma (ORPHA:52417, very frequent)
- BMPR1A: Familial colorectal cancer Type X (ORPHA:440437, frequent)
- BRAF: Craniopharyngioma (ORPHA:54595, frequent)
- BRCA1 (BRCA1 DNA repair associated): Primary peritoneal carcinoma (ORPHA:168829, very frequent); Familial pancreatic carcinoma (ORPHA:1333, occasional)
- BRCA2: Familial colorectal cancer Type X (ORPHA:440437, frequent); Familial pancreatic carcinoma (ORPHA:1333, occasional)
- BUD23: Williams syndrome (ORPHA:904, frequent)
- C4A: Behçet disease (ORPHA:117, very frequent)
- CACNA1A (calcium voltage-gated channel subunit alpha1 A): spinocerebellar ataxia type 6 (OMIM:183086, 2/5); Familial paroxysmal ataxia (ORPHA:97, frequent)
- CAV1: Limited cutaneous systemic sclerosis (ORPHA:220402, frequent); Diffuse cutaneous systemic sclerosis (ORPHA:220393, occasional)
- CCN2: Limited cutaneous systemic sclerosis (ORPHA:220402, frequent); Diffuse cutaneous systemic sclerosis (ORPHA:220393, occasional)
- CCR1: Behçet disease (ORPHA:117, very frequent)
- CCR6: Limited cutaneous systemic sclerosis (ORPHA:220402, frequent); Diffuse cutaneous systemic sclerosis (ORPHA:220393, occasional)
- CDC73: Parathyroid carcinoma (ORPHA:143, occasional); Hyperparathyroidism-jaw tumor syndrome (ORPHA:99880, occasional)
- CDH23: Prolactinoma (ORPHA:2965, frequent); TSH-secreting pituitary adenoma (ORPHA:91347, frequent)
- CDKN2A: Familial pancreatic carcinoma (ORPHA:1333, occasional)
- CHEK2: Familial colorectal cancer Type X (ORPHA:440437, frequent)
- CLCNKB: Gitelman syndrome (ORPHA:358, occasional)
- CLIP2: Williams syndrome (ORPHA:904, frequent)
- CTLA4: Granulomatosis with polyangiitis (ORPHA:900, frequent)
- CTNNB1: Craniopharyngioma (ORPHA:54595, frequent)
- DLEC1: Squamous cell carcinoma of the esophagus (ORPHA:99977, frequent)
- DNAJC30: Williams syndrome (ORPHA:904, frequent)
- DNASE1L3: Hypocomplementemic urticarial vasculitis (ORPHA:36412, frequent)
- ECE1: Hirschsprung disease (ORPHA:388, very frequent)
- EDN3: Hirschsprung disease (ORPHA:388, very frequent)
- EDNRB: Hirschsprung disease (ORPHA:388, very frequent)
- EIF4H (eukaryotic translation initiation factor 4H): Williams syndrome (ORPHA:904, frequent)
- ELN (elastin): Williams syndrome (ORPHA:904, frequent)
- EPCAM: Lynch syndrome (ORPHA:144, frequent)
- ERAP1: Behçet disease (ORPHA:117, very frequent)
- ERBB2 (erb-b2 receptor tyrosine kinase 2): Hirschsprung disease (ORPHA:388, very frequent); Adenocarcinoma of the oesophagus and oesophagogastric junction (ORPHA:99976, frequent)
- ERBB3: Hirschsprung disease (ORPHA:388, very frequent)
- EWSR1: Desmoplastic small round cell tumor (ORPHA:83469, frequent)
- FAS: Behçet disease (ORPHA:117, very frequent)
- FKBP6: Williams syndrome (ORPHA:904, frequent)
- FLI1: Peripheral primitive neuroectodermal tumor (ORPHA:370348, occasional)
- FOXP1: MALT lymphoma (ORPHA:52417, very frequent)
- FSHR: Ovarian hyperstimulation syndrome (ORPHA:64739, very frequent)
- GATA2: GATA2 deficiency spectrum (ORPHA:228423, frequent)
- GDNF: Hirschsprung disease (ORPHA:388, very frequent)
- GLA: Fabry disease (ORPHA:324, frequent)
- GTF2I: Williams syndrome (ORPHA:904, frequent)
- GTF2IRD1: Williams syndrome (ORPHA:904, frequent)
- GTF2IRD2: Williams syndrome (ORPHA:904, frequent)
- HLA-B: Stevens-Johnson syndrome (ORPHA:36426, very frequent); Behçet disease (ORPHA:117, very frequent)
- HLA-DPA1: Granulomatosis with polyangiitis (ORPHA:900, frequent)
- HLA-DPB1: Granulomatosis with polyangiitis (ORPHA:900, frequent)
- HLA-DRB1: Limited cutaneous systemic sclerosis (ORPHA:220402, frequent); Diffuse cutaneous systemic sclerosis (ORPHA:220393, occasional)
- HLCS: Holocarboxylase synthetase deficiency (ORPHA:79242, very frequent)
- HMBS: Acute intermittent porphyria (ORPHA:79276, frequent)
- IFNGR1: Behçet disease (ORPHA:117, very frequent)
- IGH: MALT lymphoma (ORPHA:52417, very frequent)
- IKZF1: Stevens-Johnson syndrome (ORPHA:36426, very frequent)
- IL10: Behçet disease (ORPHA:117, very frequent)
- IL12A (interleukin 12A): Behçet disease (ORPHA:117, very frequent)
- IL12A-AS1: Behçet disease (ORPHA:117, very frequent)
- IL23R: Behçet disease (ORPHA:117, very frequent)
- IRF5: Limited cutaneous systemic sclerosis (ORPHA:220402, frequent); Diffuse cutaneous systemic sclerosis (ORPHA:220393, occasional)
- ITGA6: Junctional epidermolysis bullosa with pyloric atresia (ORPHA:79403, very frequent)
- ITGB4: Junctional epidermolysis bullosa with pyloric atresia (ORPHA:79403, very frequent)
- KIAA0319L: Limited cutaneous systemic sclerosis (ORPHA:220402, frequent)
- KIT: Gastrointestinal stromal tumor (ORPHA:44890, frequent)
- KLRC4: Behçet disease (ORPHA:117, very frequent)
- KRAS: Lynch syndrome (ORPHA:144, frequent); Familial pancreatic carcinoma (ORPHA:1333, occasional)
- LIMK1: Williams syndrome (ORPHA:904, frequent)
- LIPA: Wolman disease (ORPHA:75233, very frequent); Cholesteryl ester storage disease (ORPHA:75234, frequent)
- LMOD1: Megacystis-microcolon-intestinal hypoperistalsis syndrome (ORPHA:2241, very frequent)
- MALT1: MALT lymphoma (ORPHA:52417, very frequent)
- MEFV: Familial Mediterranean fever (ORPHA:342, very frequent); Behçet disease (ORPHA:117, very frequent)
- MEN1: Prolactinoma (ORPHA:2965, frequent)
- METTL27: Williams syndrome (ORPHA:904, frequent)
- MLH1: Lynch syndrome (ORPHA:144, frequent)
- MMUT: Vitamin B12-unresponsive methylmalonic acidemia type mut0 (ORPHA:289916, very frequent); Vitamin B12-unresponsive methylmalonic acidemia type mut- (ORPHA:79312, frequent)
- MSH2: Lynch syndrome (ORPHA:144, frequent)
- MSH6: Lynch syndrome (ORPHA:144, frequent)
- MUTYH: Familial colorectal cancer Type X (ORPHA:440437, frequent)
- MYC: Burkitt lymphoma (ORPHA:543, occasional)
- MYH11: Megacystis-microcolon-intestinal hypoperistalsis syndrome (ORPHA:2241, very frequent)
- MYLK (myosin light chain kinase): Megacystis-microcolon-intestinal hypoperistalsis syndrome (ORPHA:2241, very frequent)
- NCF1: Williams syndrome (ORPHA:904, frequent)
- NF2: Meningioma (ORPHA:2495, frequent)
- NLRP3: Familial cold urticaria (ORPHA:47045, frequent); CINCA syndrome (ORPHA:1451, very frequent)
- NOTCH3: autosomal recessive cerebral arteriopathy with subcortical infarcts and leukoencephalopathy 1 (OMIM:621295, 1/1)
- NPAT (nuclear protein, coactivator of histone transcription): Familial colorectal cancer Type X (ORPHA:440437, frequent)
- NRTN: Hirschsprung disease (ORPHA:388, very frequent)
- PALB2: Familial pancreatic carcinoma (ORPHA:1333, occasional)
- PALLD: Familial pancreatic carcinoma (ORPHA:1333, occasional)
- PDGFB: Meningioma (ORPHA:2495, frequent)
- PDGFRA: Gastrointestinal stromal tumor (ORPHA:44890, frequent)
- PIK3CA: Lynch syndrome (ORPHA:144, frequent); Meningioma (ORPHA:2495, frequent)
- PMS1: Lynch syndrome (ORPHA:144, frequent)
- PMS2 (PMS1 homolog 2, mismatch repair system component): Lynch syndrome (ORPHA:144, frequent)
- POLD1: Familial colorectal cancer Type X (ORPHA:440437, frequent)
- POLE: Familial colorectal cancer Type X (ORPHA:440437, frequent)
- PRTN3 (proteinase 3): Granulomatosis with polyangiitis (ORPHA:900, frequent)
- PTEN: Lhermitte-Duclos disease (ORPHA:65285, very frequent)
- PTPN22: Granulomatosis with polyangiitis (ORPHA:900, frequent)
- RAB27A: Griscelli syndrome type 2 (ORPHA:79477, occasional)
- RABL3: Familial pancreatic carcinoma (ORPHA:1333, occasional)
- RET: Hirschsprung disease (ORPHA:388, very frequent)
- RFC2: Williams syndrome (ORPHA:904, frequent)
- RHBDF2: Palmoplantar keratoderma-esophageal carcinoma syndrome (ORPHA:2198, very frequent)
- RNF6: Squamous cell carcinoma of the esophagus (ORPHA:99977, frequent)
- RPS20 (ribosomal protein S20): Familial colorectal cancer Type X (ORPHA:440437, frequent)
- SDHA: Carney triad (ORPHA:139411, very frequent); Gastrointestinal stromal tumor (ORPHA:44890, frequent)
- SDHB: Carney triad (ORPHA:139411, very frequent); Gastrointestinal stromal tumor (ORPHA:44890, frequent)
- SDHC: Carney triad (ORPHA:139411, very frequent); Gastrointestinal stromal tumor (ORPHA:44890, frequent)
- SDHD (succinate dehydrogenase complex subunit D): Carcinoid syndrome (ORPHA:100093, occasional)
- SEMA3C: Hirschsprung disease (ORPHA:388, very frequent)
- SEMA3D: Hirschsprung disease (ORPHA:388, very frequent)
- SEMA4A: Familial colorectal cancer Type X (ORPHA:440437, frequent)
- SLC12A3: Gitelman syndrome (ORPHA:358, occasional)
- SLC1A3 (solute carrier family 1 member 3): Episodic ataxia type 6 (ORPHA:209967, very frequent)
- SLC25A4: mitochondrial DNA depletion syndrome 12B (cardiomyopathic type), autosomal recessive (OMIM:615418, 1/1)
- SLC46A1: Hereditary folate malabsorption (ORPHA:90045, very frequent)
- SMAD4 (SMAD family member 4): Familial pancreatic carcinoma (ORPHA:1333, occasional)
- SMARCB1: Meningioma (ORPHA:2495, frequent); Atypical teratoid rhabdoid tumor (ORPHA:99966, very frequent)
- SMARCE1: Meningioma (ORPHA:2495, frequent)
- SMO: Hirschsprung disease (ORPHA:388, very frequent); Meningioma (ORPHA:2495, frequent)
- SREBF1: Hirschsprung disease (ORPHA:388, very frequent)
- STAT4: Behçet disease (ORPHA:117, very frequent)
- STX1A: Williams syndrome (ORPHA:904, frequent)
- SUFU: Meningioma (ORPHA:2495, frequent)
- TBK1: Herpes simplex virus encephalitis (ORPHA:1930, frequent)
- TBL2: Williams syndrome (ORPHA:904, frequent)
- TERT: Meningioma (ORPHA:2495, frequent)
- TGFBR2: Lynch syndrome (ORPHA:144, frequent); Squamous cell carcinoma of the esophagus (ORPHA:99977, frequent)
- TICAM1: Herpes simplex virus encephalitis (ORPHA:1930, frequent)
- TLR3: Herpes simplex virus encephalitis (ORPHA:1930, frequent)
- TLR4: Behçet disease (ORPHA:117, very frequent)
- TMEM270: Williams syndrome (ORPHA:904, frequent)
- TP53: Familial pancreatic carcinoma (ORPHA:1333, occasional)
- TRAF3: Herpes simplex virus encephalitis (ORPHA:1930, frequent)
- TRAF7: Meningioma (ORPHA:2495, frequent)
- TRMT5: combined oxidative phosphorylation defect type 26 (OMIM:616539, 1/2)
- UBAC2: Behçet disease (ORPHA:117, very frequent)
- UNC93B1: Herpes simplex virus encephalitis (ORPHA:1930, frequent)
- VPS37D: Williams syndrome (ORPHA:904, frequent)
- WT1: Desmoplastic small round cell tumor (ORPHA:83469, frequent)
- WWOX: Squamous cell carcinoma of the esophagus (ORPHA:99977, frequent)

Phenotype: Nausea and vomiting
Nausea is a commonly encountered symptom that has been defined as an unpleasant painless subjective feeling that one will imminently vomit. Vomiting has been defined as the forceful expulsion of the contents of the stomach, duodenum, or jejunum through the oral cavity. While nausea and vomiting are often thought to exist on a temporal continuum, this is not always the case. There are situations when severe nausea may be present without emesis and less frequently, when emesis may be present without preceding nausea.
Identifier: HP:0002017
Parent terms: is a Abdominal symptom
Child terms with annotated genes: Vomiting (411); Nausea (102)
